# Superior colliculus, motor related, intermediate gray layer, sublayer c

Organism: Mus musculus (genes given as human orthologs)
Source: Harmonizome dataset Allen Brain Atlas Adult Mouse Brain Tissue Gene Expression Profiles
Set type: tissue
Association: gene-tissue associations by differential expression of gene across tissues
Measurement: gene expression by in situ hybridization

High expression (557):
ADH4, OPLAH, SCRT2, TST, ACTN2, C2orf81, NBAS, ILDR1, NR0B1, ACKR3, GDF5, MTHFD1, TSKU, PDLIM5, TMEM107, FXYD3, ZNF467, MZT1, LSG1, USH2A, TPH1, COLEC10, PDE6B, BICC1, RPL27,
POFUT1, MYO15A, TBPL2, TRIM55, HOATZ, ZNF606, PPP1R27, GPR55, MAGEB5, PRSS41, SETX, KBTBD4, CCL25, PSD4, AXDND1, LOC730159, GPR179, ZBBX, IFT122, SUCLG2, AKNAD1, ADAMTS3, MDH1B, COL15A1, CRELD2,
IGFALS, REG1B, TRIM8, DNAJC4, BPIFA3, SPAG6, NOS2, RWDD3, SLC15A4, SLC25A43, NCR1, SPACA9, PAX3, RHBG, SPAG8, TNFSF8, WWTR1, HP, ZFYVE16, GPR132, RFX7, SPP2, GHRH, DOP1A, SEPTIN12,
PLAU, FZD6, ZNF23, CEACAM1, TAF4B, LRRC18, LRR1, ZFP28, PRSS45P, VAMP4, HEXIM2, NLRP9, AGTRAP, NRN1L, ST8SIA6, VN1R4, CDH24, TMEM170A, BCL10, PCDHGB7, NFKB2, LRG1, PCED1B, FHAD1, C8orf82,
ODAD2, RASSF1, LOC100505767, SMC2, PPP3R2, AGXT2, CD83, CLEC1B, RIIAD1, CHRNA3, PNMA5, DAND5, OR2B11, TRIM21, ARHGAP19, KCNK15, SLC10A2, MAP10, AHCTF1, OR6N1, HPF1, CXorf66, ABCC4, CSF1, OR11H6,
SPDEF, ACVRL1, PCDH18, CA3, IQCF1, ARMC3, PDE6C, CNDP1, KRTCAP3, ANKUB1, IL13RA2, PDS5A, CERS3, KMT2E, VSIR, GPRC5A, FFAR3, USP40, C4orf46, DSG4, KCND1, ADGRD1, UGDH, AS3MT, FAM221A,
MAP1S, C20orf96, ARRDC3, CFAP141, SLC25A29, ASB12, CSTF2, NLRC5, GHRL, PCDHGB6, C1QB, ACP7, TTC16, COL16A1, GPC5, SLC22A16, SLCO1B3, CHEK2, TNFRSF14, CFH, GSTCD, STPG4, LIMS2, NRIP2, TDRD1,
SLC5A12, NADK2, USP44, SLC2A9, PMEL, PKIB, C9orf40, EQTN, SPEF2, TTK, ANKRD44, DNAH6, TTC29, TERB1, ARID1B, CD36, ABCA13, PCDHGB3, OBI1, TBX22, PIGL, ESRRB, CDC7, AGO3, SLC5A8,
DOC2A, CCIN, LEFTY2, RSPH14, CCR10, GPR141, SLC67A1, ZNF692, ZNF496, BDH2, MID2, TM4SF1, RAC2, PCDHGB4, PKD2L2, DRC9, USHBP1, MOCOS, SHCBP1, UBAP2, CHFR, CDC23, SCG5, ICE2, PLB1,
SS18, C11orf65, ZSCAN26, CDH18, GZMK, GMNC, OVGP1, SLC17A4, USP53, STK32B, IBA57, CMA1, CCDC97, PAPLN, ZNF689, OPALIN, CFAP52, NADK, IGFBP3, OSR2, NOVA1, FAM169A, KYAT1, TAPT1, STOML3,
CDC25C, PPP1R3D, B3GNT1, ASB10, SLFN5, FAM167A, CYSLTR2, CREBZF, DNASE1, SLC16A3, PHLPP2, CDHR4, RPGRIP1L, DNAJC5G, TMPO, CR2, H2AC15, TMEM39A, NAP1L3, GAP43, MAB21L1, FAM161B, RLN3, ARHGEF10, AXIN2,
MXD1, KIF27, ASL, ZNF780A, SAMD11, H2BC7, CCDC18, PDIA2, TRIM10, RXFP2, DDX3X, KRT71, USP31, DYDC1, GPR35, ZFP92, MSL3, GP1BB, BATF3, CACHD1, NECTIN2, KCNH8, CACNG1, GPALPP1, NOS3,
TCEANC, OVCH2, PTCHD1, CNMD, SERPIND1, CPLX3, KIF20A, TMTC4, AP3M1, MUSK, RFX6, ASPA, MRM2, SLC24A1, ENKUR, GALNT6, AK4, CHCHD4, LAMP3, POLR1C, DNAAF19, KAT14, FOXF2, SLC26A5, CXCL6,
ART1, LRIT1, CRYGN, CABCOCO1, CEP112, GC, HSD17B6, EPHA10, LRFN3, POU4F1, RPGR, DUS2, RSAD2, PNLIPRP1, PPA2, PDXK, BNC2, XKR8, UCHL3, ALOXE3, CECR2, DCAF11, CD207, SLC25A41, AGRN,
PEG3, MEGF6, RP1L1, GRIN2D, AMD1, TGFB1, SCGN, ATG2B, ZNF879, SYK, RBPMS2, ARHGEF15, SYS1, TFAP2B, KISS1R, SACK1D, SETDB1, TYMP, SNAPC2, SLC51B, TMEM126A, BANF2, NRG3, DUSP11, GALNT7,
PPARGC1B, FSIP1, CD69, TGIF2LX, MRGPRD, SSPOP, PCDHA10, CMKLR2, NPAS1, CYP4F22, UGT2A1, TMEM160, SPMIP8, UBXN2A, LYG2, NDC1, ZNF804B, LYPD5, EPGN, COL11A2, EMP1, CLN6, OR10Q1, CPA6, OR13C8,
PDCD1LG2, TPX2, HMBS, PRPS1L1, AQP2, SLA2, SMC1B, SLC7A11, GPT2, PRKX, HIPK1, CDON, SRI, ID3, C7, CIMIP5, NHLRC3, IDS, OTX2, GK5, SERPINB12, ACMSD, UBQLN2, PNMA8B, ZNF628,
PTCHD3, GPR160, ZNF189, RENBP, TBCD, PPM1N, DPP4, ZNF354B, SLC6A18, NR2C2, AMN1, OXGR1, CNPY4, BBS9, SLC13A2, NT5C3A, PCSK4, BMP8A, CIB2, TUBGCP3, ATP13A1, IFITM3, CPXM1, SAP30BP, ATE1,
TFAP2C, SLC61A1, TEX11, UGT8, IL17RE, ATG5, RS1, DALRD3, SDSL, SPMAP1, CYC1, DNAI3, RAB31, YARS2, MED12L, BLOC1S4, CLDN7, GTPBP4, AMHR2, TMEM222, STRAP, CFAP100, PJVK, CLIP1, SERPINA10,
SRSF1, SLC17A6, SLC25A18, RELCH, TRIM66, CPB1, FRAT1, ZFP64, MTMR2, ULK4, GSPT2, MID1, IFT81, GPBP1, ZAP70, DCLK1, OR56A4, PHC3, NUP214, MFSD1, KLRD1, SNX30, PCGF5, TAS2R31, UGT2A2,
MCM7, EME1, LPAR5, POT1, FAM89A, POLA1, AMTN, SERPINF2, HSPA4L, KDM4D, HARBI1, RBM6, PHYKPL, PPEF1, OR1J1, HTRA2, QPCTL, NKAIN3, TRIP11, NFATC3, IQUB, TPPP, TLCD2, GABPB1, ZNF280C,
GRIP2, CAPN7, GATAD2A, ARRB2, EDIL3, HDHD3, SLC71A2, OR9A2, C1orf162, SP4, SIN3A, ME2, OCM, MRPS24, CCR2, ID1, INMT, LTBP3, RARRES2, MINAR2, PTPN14, AIPL1, SLC33A2, ZNF91, DGKQ,
PPAT, TRPM7, DERL2, FGF16, MYNN, MRC1, LPXN

Low expression (509):
KCNV1, NXNL2, MYADM, DMRT2, CACNA1S, CNTD1, GCC2, CISD3, KRT24, OTOL1, PROCR, TOMM40L, CHD1, AMDHD1, NCOA2, TXK, TWSG1, UGT2B10, MAPKAP1, TNFRSF8, MYO5B, MUC13, THRSP, GGT6, PKD2,
FHL2, UGT1A1, EGLN2, SMYD1, UBE2E1, BNIP1, CD177, NBEAL2, PGM5, ITGA6, TRH, GEMIN8, ITGB1BP2, PRR16, B4GALT2, GFY, MCEE, F2, SLC25A45, RNF139, ZC3HC1, PKP2, NIPSNAP3A, UNC119B, LHX6,
ITIH4, RAB7B, BCL2L13, TAL2, NUAK1, COL14A1, RAB2B, LCK, STIL, PRX, OR11L1, XDH, FOXO1, BRMS1, PLEKHO2, ADORA2B, TRIM27, ST6GALNAC6, COQ10B, MRPL57, TMUB1, CD302, TIMD4, SERPINA5, BRPF3,
SLCO5A1, CD226, PLA2G2D, ZDHHC16, URB1, GSDMA, LEO1, ACAP1, FAM178B, HIVEP3, ANGPT4, QRICH1, XKR7, ADAMTS8, ABCA8, ZNF362, THAP7, MRPL52, FAM171A2, GPR34, POP5, ZNF148, SH2D4B, SATB2, MOV10L1,
NIFK, JAML, TUSC2, ZNF711, CFAP299, GCM1, UBA7, SCMH1, SACK1C, THOP1, PFKFB4, CPLX4, ANTXRL, LRCH4, CAV2, HOXD3, PHPT1, OAZ2, TGFBRAP1, GPN2, GCM2, TNN, EXOSC6, AFM, OCRL,
RCOR1, CHRM4, ARHGAP25, FBXL8, RPAIN, CPNE2, FAF1, PCDHAC1, PAFAH2, SYNRG, OR13A1, ANKLE2, TCL1A, MEI1, CDKN2A, JMJD4, CIP2A, ABHD2, TMEM88, CREM, OTOR, INSM1, NCSTN, ACE2, TMEM120A,
TMPRSS12, RPS6KB1, BLOC1S3, TSPAN31, CCL22, POPDC1, WFDC2, KCNMB2, POMGNT2, ANGPTL2, MAJIN, LNX2, IFNA4, ESPNL, GXYLT2, GSTM5, ADORA1, ATP6V1B1, FBLN5, SLC12A8, RUFY4, RRP36, GTF3C4, SLC16A14, CASP3,
XPA, PRDX4, FGF6, METRNL, SNUPN, CCS, MANBAL, DSE, SCAMP4, CLDN8, TMEM62, LARP7, MCU, S100A5, MED22, ABCC8, CSNK2B, RPL37, TPP1, C5orf47, SCARA5, BTN1A1, BET1L, PARP12, PRXL2C,
LPO, KIF16B, CD38, NLRP3, SRPX, PODN, MPLKIP, MCRS1, FABP4, FBXO8, ZCCHC8, MBOAT1, ITGBL1, DSG1, SMARCA4, PROSER1, CDH26, KLHL42, KCTD19, NFIA, PLPPR4, ANKLE1, APLF, NLRP10, CHST6,
LSM4, SORBS2, WNT4, IGF2BP3, STN1, CCNB3, DCUN1D3, ABCA6, SLC39A6, PEAK1, DNAL1, ZNF202, PROZ, BTG3, THG1L, ETFDH, PDZK1IP1, SIPA1L3, YAP1, S100A14, ADRB2, NR1H3, SLC15A5, CEP290, PLA2G2C,
PARP14, ZNF627, ACOT8, MS4A6A, SI, PPP1R3G, SYCP1, FGL2, TMEM213, SLC3A1, C8orf33, SPACA1, TMEM69, C1R, FAM228A, NIPBL, PCDHGC5, PARP3, GASK1B, FDXACB1, IL17RD, ACKR4, RNPEPL1, CAD, MYOZ1,
ELOVL3, C17orf58, NCF1, UCK2, VAMP7, CCDC8, RNF40, RAB5IF, TMEM139, ZNF691, GEMIN4, TRIM33, HDDC2, FURIN, ANXA7, DHX40, ZNF672, UTF1, TRMT6, BBLN, ACSM3, GATA6, NQO2, TIMM50, COL20A1,
HOXC8, SDF2L1, ZC3H18, MAML3, KLHL25, TSLIG3A, ZNF770, SCP2, MYL2, NOL11, ECM1, TOR3A, C19orf67, TAB2, SPTLC1, HIRA, CDC34, ANKRD2, PAK6, IFIT2, OR5I1, LRRC58, METTL24, PDE10A, TOR1B,
GCNT1, OLFML2B, TSGA10IP, SSTR3, ARHGEF19, ZNF446, RNF19A, GPR174, BAIAP2L1, MRPS12, ADAM2, TSPEAR, AMBP, ATAD2, AUNIP, RFTN2, SLC35G1, RPTN, DHDH, APBA2, CCL20, C5orf63, HPSE, WDR76, UBE2D2,
ALG10, GPAM, NUFIP1, PPP1R14D, SP8, AK9, STAT2, TRIB2, TLE1, ENTR1, PRKCI, HOXB5, PGD, TTLL8, NXNL1, CPXCR1, BCL7C, C11orf24, CD3E, DVL2, URB2, LRRIQ1, SLC16A6, BDKRB2, FLT3LG,
FLJ22184, SYNDIG1, TMEM253, ATP6V1G3, MYO5C, FANCM, RABL3, BSND, CEP162, NAT10, NUDT7, IL24, TAS2R40, DNMT3L, PLPPR5, SLC30A10, FOXR2, NUF2, ATP12A, CD300LD, SON, TMEM167B, B3GNT4, UPK1A, AOC3,
NIPA2, LRRC26, MISP, PDIA5, SP7, KNG1, UBE2G2, TRAPPC6A, GDNF, ASGR2, DLX4, SLC36A3, CRISPLD2, GBA2, MAPK4, NIBAN1, YJU2B, CRP, TEX261, HTRA1, TMT1B, SLC25A22, FBP1, TCEAL5, POLR2G,
POU4F3, RCC1L, LCP1, MELK, GIP, STEAP1, SYNGR4, JPH1, CCDC70, LARS2, CBL, STEEP1, RTL3, NABP2, NCAPG, TAS2R39, RPS6KL1, RHEBL1, FIMP1, PDILT, SLC28A2, KRT23, CSTF1, ROR2, ZBTB44,
NLRC3, TRIM54, SLC7A2, RIBC1, LDOC1, CD8B, THYN1, PIBF1, CHRNG, TM6SF1, TLR5, GLIS1, TAS2R13, PSMD10, THBS2, ETV3, ANKRD22, ADGRA3, TBCCD1, PCDHGA6, CCL21, ZBTB18, CD320, EHD2, LCMT2,
PORCN, VCPIP1, CDCP2, ARMH3, KIF12, GPT, GP6, GINS4, SPATC1, PPP1R9B, ITGB6, DDB2, ZNF750, RBM44, CRY2, MED13L, ISX, REEP6, CSRNP2, HAO1, HAT1, TLR8, TBC1D12, EIF6, CFAP119,
RAMP3, PCDHB14, IAPP, TAP2, FRZB, ADAD2, PHOSPHO2, NPPC, HTR3B
